Transcription factor: ZNF23 (zinc finger protein 23)
Species: Homo sapiens
Database: ChEA3, Enrichr query co-occurrence library
Content: the 300 genes that most often appear with the factor in gene lists submitted for enrichment analysis

Co-occurring genes (298):
EGR1, BHLHE40, PDPK1, LRIG1, NCOA3, FANCA, MRTFA, DLEC1, HECA, DDR2, TINAGL1, HOOK2, FOS, CDKN1A, DUSP12, PTP4A3, PCDHB16, DDIT4, HOOK1, CHD6, SERPINB8, CCN2, COLEC11, CLU, DPYSL2,
VSIG2, PXDN, PLPPR3, ATF3, SGK1, FZD9, SLC2A1, HMOX1, TRAF3, JUN, JUNB, CACNA1A, IRS2, GNPDA1, VEGFA, CELSR1, TXNIP, DUSP6, NR4A1, NR1D2, BTG2, ITM2C, EGR2, ZBTB20, KLF12,
FMO4, RGS2, NR4A2, AURKB, RORA, GTPBP4, NDRG1, POLR2D, NFIL3, IER3, GADD45B, CXXC1, PHLDA1, HHAT, PRNP, CITED2, ABCA1, PLK2, CADPS2, KLF4, POLR1G, MYC, BCL6, GDF15, SOCS2,
PIK3R1, CD55, ATXN1, SYNE1, ANK3, SOAT2, ZBTB16, IFIT2, XK, PRKCSH, GADD45A, F2R, SMIM29, LPL, DOCK9, LGALS3, PCDHGA5, ZFHX3, RUNX1T1, RAP1GAP, ID3, KLF6, CTDSP2, PFKFB3, ID1,
CXCL10, THBS1, PPARGC1A, GADD45G, PIGU, CCND1, MAF, MAFF, VLDLR, ENC1, ATM, PKN1, IFIT3, TNS1, GLUL, PGAP3, KLHL24, PTGDS, DNAJB4, FBF1, NFAT5, ID2, ENPP2, ITPR1, ADM,
IRS1, MLF2, SLC7A5, MGLL, NABP1, DHRS3, MME, PLPP3, EPAS1, TUBB2A, ADAMTS1, CA2, TIPARP, TFRC, FOSB, GC, TRPS1, IGFBP5, ELOVL6, CHEK2, DMTF1, CD44, ITGA6, BMAL1, TSC22D3,
CPEB4, PTPRF, ZFP36, DNPEP, ATP1B1, FLNB, AKAP12, PDE4DIP, SATB1, COL5A1, MAP1B, ASNS, ANKRD12, HEY1, WSB1, LUC7L3, NR3C1, FHL2, GSTM1, ARID5B, FASN, KLF10, ALDH1A1, H1-2, MKI67,
NFIB, MELTF, IGFBP3, RSAD2, SLC38A2, LCN2, CSTB, PLCB4, SDC4, TOB1, PKIA, SESN1, FGF1, ANGPTL4, PLA2G7, KLF9, AHNAK, CHAC1, SERPINE2, MAFB, MTUS1, FGFR1, LGALS12, SPOCK2, TENT5C,
PLEKHB1, ACSL1, SORL1, FADS1, DUSP5, CIRBP, GEM, NAV2, TNFAIP3, BCL11A, FBXO32, PNISR, MXD1, PLAGL1, VCAN, FN1, IVNS1ABP, CTNNAL1, CPEB2, SLC16A6, PGF, ABCB1, NEDD4L, PMAIP1, CCND2,
MRPS12, SLC20A1, SLC2A3, ARRDC4, KIF21A, EPHX1, G0S2, TNC, SLC12A7, NRP1, TSC22D1, FKBP5, GBP3, CCN1, LDHB, SYTL2, GRB10, ANK1, HIVEP2, TSPAN13, ALCAM, PTP4A1, GPCPD1, EFNA1, LGALS3BP,
EPRS1, TGM2, WEE1, NUAK1, KCNMA1, PPP1R3C, PTGS2, TOX, CAV1, PITRM1, LPIN1, RGS16, CNTN1, KLF15, NUPR1, ALDOC, IFRD1, LMO7, PER2, MCM2, NR3C2, ADGRG1, SLC38A1, PPM1L, ECHDC2,
INSIG1, FOSL2, CRISPLD2, POPDC1, NEDD9, GLRX, SRCAP, TRIB1, GSN, PPP1R15A, SLC7A11, PDK4, APOE, IRF2BP2, EPHX2, ABCA3, FABP5P1, PER3, IER2, ARL4A, SEMA5A, DST, DDAH1
